PMC6337236 F2
Homo sapiens, Enrichr library PFOCR Pathways 2023

Study: PMC6337236
Set type: genes read from a pathway figure of a published paper
Resource: https://pfocr.wikipathways.org/

Genes (15):
CD4, LCN2, HEPH, SMAD5, SMAD4, TF, HAMP, CD163, TRF, STAT3, SMAD1, IFNG, EGF, BMP6, MMP9
